# regulation of signal transduction (GO:0009966)

Organism: Caenorhabditis elegans
Source: WormEnrichr library GO Biological Process GeneRIF
Set type: genes linked to the term through PubMed papers that mention both

Genes (13):
- asd-1 (RRM domain-containing protein)
- casy-1 (Calsyntenin C-terminal domain-containing protein;Secreted calsyntenin-1)
- cep-1 (Transcription factor cep-1)
- dpl-1 (Transcription factor dpl-1)
- exc-7 (RRM domain-containing protein)
- fox-1 (Sex determination protein fox-1)
- gsk-3 (Glycogen synthase kinase-3)
- ksr-1 (Kinase suppressor of Ras A)
- lem-3 (Ankyrin repeat and LEM domain-containing protein 1 homolog)
- lin-22 (Helix-loop-helix protein lin-22)
- lin-45 (Raf homolog serine/threonine-protein kinase)
- mec-8 (RRM domain-containing protein)
- rict-1 (RICTOR_N domain-containing protein;Rapamycin-insensitive companion of mTOR domain-containing protein)
